# Familial porphyria cutanea tarda ORPHA:443062

Organism: Homo sapiens
Source: Enrichr library Orphanet Augmented 2021
Set type: genes associated with a disease
Resource: http://www.orphadata.org/

Genes (102):
- MT2A (metallothionein 2A)
- RAB32 (RAB32, member RAS oncogene family)
- SWI5 (SWI5 homologous recombination repair protein)
- GBA1 (glucosylceramidase beta 1)
- HMGCL (3-hydroxy-3-methylglutaryl-CoA lyase)
- DRAM1 (DNA damage regulated autophagy modulator 1)
- DCTD (dCMP deaminase)
- VKORC1 (vitamin K epoxide reductase complex subunit 1)
- AP2S1 (adaptor related protein complex 2 subunit sigma 1)
- SERPINB6 (serpin family B member 6)
- TMBIM1 (transmembrane BAX inhibitor motif containing 1)
- GLMP (glycosylated lysosomal membrane protein)
- CD151 (CD151 molecule (Raph blood group))
- VAMP3 (vesicle associated membrane protein 3)
- PLP2 (proteolipid protein 2)
- BLVRB (biliverdin reductase B)
- SLC10A3 (solute carrier family 10 member 3)
- FTL (ferritin light chain)
- LAMTOR1 (late endosomal/lysosomal adaptor, MAPK and MTOR activator 1)
- SDF2 (stromal cell derived factor 2)
- MYL6 (myosin light chain 6)
- CTSA (cathepsin A)
- TMEM219 (transmembrane protein 219)
- PSMB3 (proteasome 20S subunit beta 3)
- TRAPPC3 (trafficking protein particle complex subunit 3)
- UROD (uroporphyrinogen decarboxylase)
- S100A11 (S100 calcium binding protein A11)
- LEPROT (leptin receptor overlapping transcript)
- MED8 (mediator complex subunit 8)
- TIMP1 (TIMP metallopeptidase inhibitor 1)
- AGTRAP (angiotensin II receptor associated protein)
- DNASE2 (deoxyribonuclease 2, lysosomal)
- ANXA5 (annexin A5)
- ETHE1 (ETHE1 persulfide dioxygenase)
- LMAN2 (lectin, mannose binding 2)
- RHOC (ras homolog family member C)
- TALDO1 (transaldolase 1)
- TMEM14C (transmembrane protein 14C)
- SNX17 (sorting nexin 17)
- LAMTOR2 (late endosomal/lysosomal adaptor, MAPK and MTOR activator 2)
- EMC7 (ER membrane protein complex subunit 7)
- TMEM35B (transmembrane protein 35B)
- TSPO (translocator protein)
- PLOD1 (procollagen-lysine,2-oxoglutarate 5-dioxygenase 1)
- COMT (catechol-O-methyltransferase)
- RRAS (RAS related)
- POLR2L (RNA polymerase II, I and III subunit L)
- HADHB (hydroxyacyl-CoA dehydrogenase trifunctional multienzyme complex subunit beta)
- GSTO1 (glutathione S-transferase omega 1)
- HFE (homeostatic iron regulator)
- ATRAID (all-trans retinoic acid induced differentiation factor)
- RER1 (retention in endoplasmic reticulum sorting receptor 1)
- RSU1 (Ras suppressor protein 1)
- ARPC1B (actin related protein 2/3 complex subunit 1B)
- CD59 (CD59 molecule (CD59 blood group))
- ANXA2 (annexin A2)
- DAD1 (defender against cell death 1)
- ATP6V0E1 (ATPase H+ transporting V0 subunit e1)
- SQSTM1 (sequestosome 1)
- SDHB (succinate dehydrogenase complex iron sulfur subunit B)
- EMP3 (epithelial membrane protein 3 (MAM blood group))
- ATOX1 (antioxidant 1 copper chaperone)
- PLIN3 (perilipin 3)
- RNF181 (ring finger protein 181)
- CD63 (CD63 molecule)
- SLC25A20 (solute carrier family 25 member 20)
- NPC2 (NPC intracellular cholesterol transporter 2)
- MYDGF (myeloid derived growth factor)
- NOP10 (NOP10 ribonucleoprotein)
- TMED9 (transmembrane p24 trafficking protein 9)
- GLB1 (galactosidase beta 1)
- AKIP1 (A-kinase interacting protein 1)
- ACOT9 (acyl-CoA thioesterase 9)
- S100A3 (S100 calcium binding protein A3)
- FUCA2 (alpha-L-fucosidase 2)
- MYL12A (myosin light chain 12A)
- SERF2 (small EDRK-rich factor 2)
- ANXA7 (annexin A7)
- MYL12B (myosin light chain 12B)
- FAH (fumarylacetoacetate hydrolase)
- TAX1BP3 (Tax1 binding protein 3)
- EDEM2 (ER degradation enhancing alpha-mannosidase like protein 2)
- ELOVL1 (ELOVL fatty acid elongase 1)
- TSPAN4 (tetraspanin 4)
- SIL1 (SIL1 nucleotide exchange factor)
- REXO2 (RNA exonuclease 2)
- HEXB (hexosaminidase subunit beta)
- MRPL40 (mitochondrial ribosomal protein L40)
- ABHD14B (abhydrolase domain containing 14B)
- C14orf119 (chromosome 14 open reading frame 119)
- DERA (deoxyribose-phosphate aldolase)
- IFI35 (interferon induced protein 35)
- GSS (glutathione synthetase)
- LGALS1 (galectin 1)
- BCAP31 (B cell receptor associated protein 31)
- GMPPA (GDP-mannose pyrophosphorylase A)
- OST4 (oligosaccharyltransferase complex subunit 4, non-catalytic)
- PSMB6 (proteasome 20S subunit beta 6)
- ORAI3 (ORAI calcium release-activated calcium modulator 3)
- LMNA (lamin A/C)
- TMEM179B (transmembrane protein 179B)
- SUMF2 (sulfatase modifying factor 2)
